Organism: Homo sapiens
Source: Harmonizome dataset GO Biological Process Annotations 2015
Set type: biological process

Genes (7):
RYR3, SLC8A1, CASQ2, GSTM2, RYR1, RYR2, CHEK1

Gene list: cellular response to purine-containing compound
Any process that results in a change in state or activity of a cell (in terms of movement, secretion, enzyme production, gene expression, etc.) as a result of a purine-containing compound stimulus. (Gene Ontology, GO_0071415)
Link: http://amigo.geneontology.org/amigo/term/GO:0071415
